Set: peptide hormone secreting cell
Species: Danio rerio
Database: FishEnrichr library Phenotype GeneRIF
Set type: genes linked to the term through PubMed papers that mention both

Genes (9):
cdk4 gata2a igf1ra lepa lepb lepr neurod1 prl sox4b
